mir-1233
Homo sapiens, miEAA, miRBase Family precursor

microRNAs (2):
hsa-mir-1233-2, hsa-mir-1233-1
